Organism: Escherichia coli K-12
Source: Gene Ontology annotations
Aspect: molecular function
Evidence codes: EXP inferred from experiment; IBA biological aspect of ancestor; IDA direct assay; IEA electronic annotation; IMP mutant phenotype; ISM sequence model; NAS non-traceable author statement

Genes annotated directly (10):
- dacA (D-alanyl-D-alanine carboxypeptidase DacA): enables, IDA PMID:1740130; IDA PMID:17685588; IMP PMID:368033; IDA PMID:3888981; 2 more
- dacB (peptidoglycan DD-endopeptidase DacB): enables, IMP PMID:331322; IEA
- dacC (D-alanyl-D-alanine carboxypeptidase DacC): enables, IEA; ISM PMID:12456788
- dacD (D-alanyl-D-alanine carboxypeptidase DacD): enables, IEA; ISM PMID:8955390
- ftsI (peptidoglycan DD-transpeptidase FtsI): enables, EXP PMID:3531167; EXP PMID:6450748; EXP PMID:7030331; IEA
- mrcA (peptidoglycan glycosyltransferase/peptidoglycan DD-transpeptidase MrcA): enables, IDA PMID:16840781; IDA PMID:26370943; IDA PMID:7006606; IEA
- mrdA (peptidoglycan DD-transpeptidase MrdA): enables, IMP PMID:1731901; IDA PMID:22606933; IDA PMID:3009484; IDA PMID:30995398; 2 more
- PBP1Balpha: enables, IDA PMID:10564478; IDA PMID:11716719; IDA PMID:16154998; IDA PMID:6389538; 1 more
- pbpG (peptidoglycan DD-endopeptidase PbpG): enables, IEA
- yfeW (penicillin binding protein 4B): enables, IDA PMID:16402224; IEA; IBA

Complexes and other annotated entities (2):
- Divisome complex: enables, NAS PMID:28419603
- Elongasome complex: enables, NAS PMID:31915748

GO term: serine-type D-Ala-D-Ala carboxypeptidase activity
Catalysis of the reaction: (Ac)2-L-Lys-D-alanyl-D-alanine + H2O = (Ac)2-L-Lys-D-alanine + D-alanine.
Identifier: GO:0009002
Parent terms: is a serine-type carboxypeptidase activity
